# positive regulation of myoblast differentiation

Organism: Bos taurus
Source: Gene Ontology annotations
Aspect: biological process
Evidence codes: IBA biological aspect of ancestor; IEA electronic annotation; ISS sequence or structural similarity

Any process that activates or increases the frequency, rate or extent of myoblast differentiation. A myoblast is a mononucleate cell type that, by fusion with other myoblasts, gives rise to the myotubes that eventually develop into skeletal muscle fibers.

Genes annotated directly (8):
- IGFBP3 (insulin like growth factor binding protein 3): involved in, ISS; IEA
- MEF2C (myocyte enhancer factor 2C): involved in, ISS
- MUSTN1 (musculoskeletal, embryonic nuclear protein 1): involved in, ISS; IEA
- MYF5 (myogenic factor 5): involved in, IBA
- MYF6 (myogenic factor 6): involved in, IBA
- MYOD1 (myogenic differentiation 1): involved in, IBA
- MYOG (myogenin): involved in, ISS; IBA; IEA
- RIPOR2 (RHO family interacting cell polarization regulator 2): involved in, ISS

Genes annotated directly: involved in, IEA (5):
- HIF1AN (hypoxia inducible factor 1 subunit alpha inhibitor)
- KAT5 (lysine acetyltransferase 5)
- RANBP3L (RAN binding protein 3 like)
- SMYD1 (SET and MYND domain containing 1)
- XKR8 (XK related 8)

Identifier: GO:0045663
Synonyms: up regulation of myoblast differentiation; up-regulation of myoblast differentiation; upregulation of myoblast differentiation
Parent terms: is a positive regulation of cell differentiation; is a regulation of myoblast differentiation
Regulates: positively regulates myoblast differentiation
